Gene list: PMC4743484 F1
Species: Homo sapiens
Database: Enrichr library PFOCR Pathways 2023
Study: PMC4743484
Set type: genes read from a pathway figure of a published paper
Resource: https://pfocr.wikipathways.org/

Genes (9):
SMAD4, SMAD2, SMAD7, SMAD3, TGFBR2, SMAD5, BMPR2, SMAD1, NODAL
